Organism: Homo sapiens
Source: miEAA, miRTarBase mature

microRNAs (13):
- hsa-miR-183-3p
- hsa-miR-20b-3p
- hsa-miR-26b-5p
- hsa-miR-3120-5p
- hsa-miR-3929
- hsa-miR-4421
- hsa-miR-4427
- hsa-miR-4478
- hsa-miR-4680-3p
- hsa-miR-5187-3p
- hsa-miR-5699-3p
- hsa-miR-6748-3p
- hsa-miR-99a-5p

microRNA set: N6AMT1
